Organism: Homo sapiens
Source: Enrichr library Rummagene kinases
Set type: gene sets mined from supplementary tables of open-access papers
Resource: https://rummagene.com/

Genes (19):
- TBX2 (T-box transcription factor 2)
- CDKN2A (cyclin dependent kinase inhibitor 2A)
- E2F6 (E2F transcription factor 6)
- RB1 (RB transcriptional corepressor 1)
- HDAC1 (histone deacetylase 1)
- E2F2 (E2F transcription factor 2)
- FOXM1 (forkhead box M1)
- RARA (retinoic acid receptor alpha)
- MITF (melanocyte inducing transcription factor)
- SMARCB1 (SWI/SNF related BAF chromatin remodeling complex subunit B1)
- RBL1 (RB transcriptional corepressor like 1)
- FOXP3 (forkhead box P3)
- TP53 (tumor protein p53)
- CCND1 (cyclin D1)
- NUPR1 (nuclear protein 1, transcriptional regulator)
- KDM5B (lysine demethylase 5B)
- E2F3 (E2F transcription factor 3)
- E2F1 (E2F transcription factor 1)
- ESR1 (estrogen receptor 1)

Gene list: PMC6461973-41416 2019 397 MOESM14 ESM.xlsx-Table S6-Table S6 List Of Upstream Regulators Impacted After TYRO3 Knockdown IPA Upstream Regulator Analysis TYRO3
Study: PMC6461973
